Organism: Danio rerio
Source: Gene Ontology annotations
Aspect: molecular function
Evidence codes: IEA electronic annotation

Genes annotated directly (1):
- hacd3 (3-hydroxyacyl-CoA dehydratase 3): enables, IEA

Further genes annotated to more specific terms (3):
hacd1, hacd4, hacd2

GO term: (2E)-enoyl-CoA hydratase activity
Catalysis of the reaction: a (3R)-3-hydroxyacyl-CoA = a (2E)-enoyl-CoA + H2O.
Identifier: GO:0080023
Synonyms: (3R)-3-hydroxyacyl-CoA dehydratase activity; 3R-hydroxyacyl-CoA dehydratase activity
Parent terms: is a 3-hydroxyacyl-CoA dehydratase activity
Child terms with annotated genes: very-long-chain (3R)-3-hydroxyacyl-CoA dehydratase activity (4)
